Organism: Caenorhabditis elegans
Source: Alliance of Genome Resources disease annotations
Evidence codes: IEA electronic annotation

Associated genes (1):
- T15B7.1 (Fibrinogen C-terminal domain-containing protein): implicated via orthology, IEA based on mfap4.2 (Dre)

Disease: Smith-Magenis syndrome
A chromosomal deletion syndrome that is characterized by mild-to-moderate infantile hypotonia, minor skeletal anomalies, prepubertal short stature, brachydactyly, ophthalmologic and otolaryngologic abnormalities, peripheral neuropathy, developmental delay, cognitive impairment, and behavioral abnormalities that has material basis in a 3.7-Mb interstitial deletion in chromosome 17p11.2 or sometimes by mutations in the RAI1 gene in the same region.
Identifier: DOID:0060768
Synonyms: 17p11.2 microdeletion syndrome; 17p11.2 Monosomy; Chromosome 17p11.2 Deletion Syndrome; SMCR; Smith-Magenis syndrome chromosome region; SMS
Parent terms: is a chromosomal deletion syndrome; is a Chronobiology Disorders; is a Multiple Abnormalities
